# positive regulation of fibroblast growth factor receptor signaling pathway

Organism: Homo sapiens
Source: Harmonizome dataset GO Biological Process Annotations
Set type: biological process
Association: gene-biological process associations from curated gene annotations
Measurement: association by literature curation

Any process that activates or increases the frequency, rate or extent of fibroblast growth factor receptor signaling pathway activity. (Gene Ontology, GO_0045743)

Genes (7):
CTNNB1 PRKD2 PDGFB NPTN FGFBP3 FGFBP1 DSTYK

Link: http://amigo.geneontology.org/amigo/term/GO:0045743
